# DNA N-glycosylase activity

Organism: Schizosaccharomyces pombe
Source: Gene Ontology annotations
Aspect: molecular function
Evidence codes: IEA electronic annotation

Catalysis of the removal of damaged bases by cleaving the N-C1' glycosidic bond between the target damaged DNA base and the deoxyribose sugar. The reaction releases a free base and leaves an apurinic/apyrimidinic (AP) site.

Genes annotated directly (2):
- nth1 (DNA endonuclease III): enables, IEA
- thp1 (uracil DNA N-glycosylase Thp1): enables, IEA

Further genes annotated to more specific terms (3):
- mag1 (DNA-3-methyladenine glycosylase Mag1)
- ung1 (uracil-DNA N-glycosylase Ung1)
- myh1 (DNA adenine glycosylase Myh1)

Identifier: GO:0019104
Synonyms: DNA glycosylase activity
Parent terms: is a hydrolase activity, hydrolyzing N-glycosyl compounds; is a catalytic activity, acting on DNA
Child terms with annotated genes: mismatch base pair DNA N-glycosylase activity (2); oxidized base lesion DNA N-glycosylase activity (2); alkylbase DNA N-glycosylase activity (1); deaminated base DNA N-glycosylase activity (2)
